Organism: Homo sapiens
Source: Harmonizome dataset Pathway Commons Protein-Protein Interactions
Set type: interacting protein
Association: protein-protein associations from low-throughput or high-throughput protein-protein interaction data
Measurement: association by data aggregation

Genes (9):
- CEBPA (CCAAT enhancer binding protein alpha)
- ELAVL1 (ELAV like RNA binding protein 1)
- HDAC1 (histone deacetylase 1)
- HMGB1 (high mobility group box 1)
- MAD1L1 (mitotic arrest deficient 1 like 1)
- MAX (MYC associated transcriptional regulator X)
- MLX (MAX dimerization protein MLX)
- MYC (MYC proto-oncogene, bHLH transcription factor)
- SIN3A (SIN3 transcription regulator family member A)

Set: MNT
MAX network transcriptional repressor. The Myc/Max/Mad network comprises a group of transcription factors that co-interact to regulate gene-specific transcriptional activation or repression. This gene encodes a protein member of the Myc/Max/Mad network. This protein has a basic-Helix-Loop-Helix-zipper domain (bHLHzip) with which it binds the canonical DNA sequence CANNTG, known as the E box, following heterodimerization with Max proteins. This protein is likely a transcriptional repressor and an antagonist of Myc-dependent transcriptional activation and cell growth. This protein represses transcription by binding to DNA binding proteins at its N-terminal Sin3-interaction domain. [provided by RefSeq, Jul 2008] (NCBI Entrez Gene Database, 4335)
Link: http://www.ncbi.nlm.nih.gov/gene/4335
